microRNA set: GUGGGGG
Species: Homo sapiens
Database: miEAA, miRBase Seed family mature

microRNAs (2):
hsa-miR-4447, hsa-miR-4472
